Set: Alcohol dependence
Species: Homo sapiens
Database: Harmonizome dataset GWAS Catalog SNP-Phenotype Associations
Link: https://www.ebi.ac.uk/gwas/search?query=Alcohol dependence
Set type: phenotype
Association: gene-phenotype associations by manual GWAS curation
Measurement: genetic association by data aggregation from genome-wide association and other genetic association studies

Genes (12):
- ADH1B (alcohol dehydrogenase 1B (class I), beta polypeptide)
- PECR (peroxisomal trans-2-enoyl-CoA reductase)
- SERINC2 (serine incorporator 2)
- ALDH2 (aldehyde dehydrogenase 2 family member)
- PKNOX2 (PBX/knotted 1 homeobox 2)
- NEIL2 (nei like DNA glycosylase 2)
- PPP2R2B (protein phosphatase 2 regulatory subunit Bbeta)
- PCNX1 (pecanex 1)
- SGCG (sarcoglycan gamma)
- ERAP1 (endoplasmic reticulum aminopeptidase 1)
- OPCML (opioid binding protein/cell adhesion molecule like)
- ESR1 (estrogen receptor 1)
